Cell type: glomerular Endothelial cell (ECg), Kidney
Species: Homo sapiens
Database: CellMarker 2.0
Cell Ontology: CL:0002188
Papers: Integrative Omics Analysis Unravels Microvascular Inflammation-Related Pathways in Kidney Allograft Biopsies. Frontiers in immunology 2021 (PMID 34795664)
Tissue: Kidney
Condition: normal

Marker genes (3):
- EMCN (endomucin): experiment (PMID 34795664)
- PECAM1 (platelet and endothelial cell adhesion molecule 1): experiment (PMID 34795664)
- PLVAP (plasmalemma vesicle associated protein): experiment (PMID 34795664)
